Organism: Mus musculus (genes given as human orthologs)
Source: Harmonizome dataset MPO Gene-Phenotype Associations
Set type: phenotype
Association: gene-phenotype associations from phenotyping studies of knockout mice
Measurement: association by various assays depending on phenotype

Genes (9):
MMP13, NOS2, GSK3B, IRS1, COL9A1, PTGS2, IL6, SUCO, CNN1

Gene list: abnormal bone healing
defects in the restoration of integrity to bone after trauma (Mammalian Phenotype Ontology, MP_0002999)
Link: http://www.informatics.jax.org/searches/Phat.cgi?id=MP:0002999
